Organism: Homo sapiens
Source: Harmonizome dataset DisGeNET Gene-Disease Associations
Set type: disease
Association: gene-disease associations curated from genetic association studies
Measurement: genetic association by data aggregation from genome-wide association and other genetic association studies

Genes (41):
ABO, AGRP, AMH, AR, ARTN, BRCA1, BRD2, CCL2, CCN2, CRP, CXXC5, DIAPH2, EIF4ENIF1, ESR1, F9, FDPS, FES, FMR1, FOXC1, FOXP3, FSHR, FSTL3, GDF9, GREM1, IGF1,
IGF2, IGF2R, LGR6, LHCGR, MFN2, NR5A1, OPRD1, PNPLA2, POF1B, PTGS2, RBM12, SERPINF1, SLCO2A1, SOCS2, TP53, TP53INP2

Set: Diminished Ovarian Reserve
Link: https://www.disgenet.org/browser/0/1/0/C3839507
